Gene set: Mast Cell Bone Marrow Mouse
Species: Mus musculus
Database: Enrichr library CellMarker 2024
Set type: marker genes of a cell type
Resource: http://bio-bigdata.hrbmu.edu.cn/CellMarker/

Genes (30):
Fcgr4, Fcer1g, Flt3, Kit, Mrc1, Cr2, Sell, Il6ra, Gzmb, Alox5, Ly6e, Cd53, Itga2b, Thy1, Cpa3, FCGR1A, Ifitm1, Enpp1, Il2rb, Ifngr1, Il3ra, Il7r, Nos2, Il1r1, Srgn,
Csrp3, Cd40lg, Fcgr2b, Thbd, Csf1r
